Organism: Homo sapiens
Source: Harmonizome dataset HMDB Metabolites of Enzymes
Set type: metabolite
Association: protein-metabolite associations by manual literature curation
Measurement: association by literature curation

Genes (80):
- PIK3CD (phosphatidylinositol-4,5-bisphosphate 3-kinase catalytic subunit delta)
- ATP9A (ATPase phospholipid transporting 9A)
- PIK3CA (phosphatidylinositol-4,5-bisphosphate 3-kinase catalytic subunit alpha)
- PLSCR4 (phospholipid scramblase 4)
- PIK3CB (phosphatidylinositol-4,5-bisphosphate 3-kinase catalytic subunit beta)
- PIK3CG (phosphatidylinositol-4,5-bisphosphate 3-kinase catalytic subunit gamma)
- PIGM (phosphatidylinositol glycan anchor biosynthesis class M)
- CAVIN2 (caveolae associated protein 2)
- PIGA (phosphatidylinositol glycan anchor biosynthesis class A)
- PLCB2 (phospholipase C beta 2)
- PITPNA (phosphatidylinositol transfer protein alpha)
- PLCH1 (phospholipase C eta 1)
- PIP4P1 (phosphatidylinositol-4,5-bisphosphate 4-phosphatase 1)
- ATP10A (ATPase phospholipid transporting 10A (putative))
- PLCB1 (phospholipase C beta 1)
- PIGY (phosphatidylinositol glycan anchor biosynthesis class Y)
- PIGU (phosphatidylinositol glycan anchor biosynthesis class U)
- PTDSS1 (phosphatidylserine synthase 1)
- ATP10D (ATPase phospholipid transporting 10D (putative))
- PLCG1 (phospholipase C gamma 1)
- PLCG2 (phospholipase C gamma 2)
- ATP8A2 (ATPase phospholipid transporting 8A2)
- PIGN (phosphatidylinositol glycan anchor biosynthesis class N)
- PLSCR2 (phospholipid scramblase 2)
- PLCB4 (phospholipase C beta 4)
- PLCB3 (phospholipase C beta 3)
- PLCE1 (phospholipase C epsilon 1)
- ATP8B3 (ATPase phospholipid transporting 8B3)
- ATP8B2 (ATPase phospholipid transporting 8B2)
- PIGS (phosphatidylinositol glycan anchor biosynthesis class S)
- PTDSS2 (phosphatidylserine synthase 2)
- PLSCR5 (phospholipid scramblase family member 5)
- ATP11A (ATPase phospholipid transporting 11A)
- ATP10B (ATPase phospholipid transporting 10B (putative))
- PIGL (phosphatidylinositol glycan anchor biosynthesis class L)
- PLCXD3 (phosphatidylinositol specific phospholipase C X domain containing 3)
- ASAP1 (ArfGAP with SH3 domain, ankyrin repeat and PH domain 1)
- PLSCR1 (phospholipid scramblase 1)
- ATP8B1 (ATPase phospholipid transporting 8B1)
- PIGH (phosphatidylinositol glycan anchor biosynthesis class H)
- PLSCR3 (phospholipid scramblase 3)
- PITPNC1 (phosphatidylinositol transfer protein cytoplasmic 1)
- ACAP1 (ArfGAP with coiled-coil, ankyrin repeat and PH domains 1)
- PTEN (phosphatase and tensin homolog)
- PLA1A (phospholipase A1 member A)
- PITPNB (phosphatidylinositol transfer protein beta)
- PIGF (phosphatidylinositol glycan anchor biosynthesis class F)
- PREX1 (phosphatidylinositol-3,4,5-trisphosphate dependent Rac exchange factor 1)
- PITPNM1 (phosphatidylinositol transfer protein membrane associated 1)
- PIP4P2 (phosphatidylinositol-4,5-bisphosphate 4-phosphatase 2)
- PLCXD2 (phosphatidylinositol specific phospholipase C X domain containing 2)
- ATP11B (ATPase phospholipid transporting 11B (putative))
- INPP5D (inositol polyphosphate-5-phosphatase D)
- PLTP (phospholipid transfer protein)
- ATP8A1 (ATPase phospholipid transporting 8A1)
- PIGC (phosphatidylinositol glycan anchor biosynthesis class C)
- INPPL1 (inositol polyphosphate phosphatase like 1)
- PLCXD1 (phosphatidylinositol specific phospholipase C X domain containing 1)
- PLCD3 (phospholipase C delta 3)
- PIGB (phosphatidylinositol glycan anchor biosynthesis class B)
- ATP11C (ATPase phospholipid transporting 11C (ATP11C blood group))
- ATP8B4 (ATPase phospholipid transporting 8B4 (putative))
- PIGV (phosphatidylinositol glycan anchor biosynthesis class V)
- PITPNM3 (PITPNM family member 3)
- PLCZ1 (phospholipase C zeta 1)
- PIGX (phosphatidylinositol glycan anchor biosynthesis class X)
- PIGQ (phosphatidylinositol glycan anchor biosynthesis class Q)
- PIGT (phosphatidylinositol glycan anchor biosynthesis class T)
- PLCH2 (phospholipase C eta 2)
- PLCD1 (phospholipase C delta 1)
- PITPNM2 (phosphatidylinositol transfer protein membrane associated 2)
- PISD (phosphatidylserine decarboxylase)
- PIK3C3 (phosphatidylinositol 3-kinase catalytic subunit type 3)
- TPTE2 (transmembrane phosphoinositide 3-phosphatase and tensin homolog 2)
- PLEKHA8 (pleckstrin homology domain containing A8)
- PIGO (phosphatidylinositol glycan anchor biosynthesis class O)
- PIGW (phosphatidylinositol glycan anchor biosynthesis class W)
- PIGZ (phosphatidylinositol glycan anchor biosynthesis class Z (Gwada blood group))
- PIGG (phosphatidylinositol glycan anchor biosynthesis class G (EMM blood group))
- PLCD4 (phospholipase C delta 4)

Gene list: PIP2(20:3(8Z,11Z,14Z)/18:2(9Z,12Z))
Link: http://www.hmdb.ca/metabolites/HMDB10131
